Organism: Gallus gallus
Source: Gene Ontology annotations
Aspect: biological process
Evidence codes: IEA electronic annotation

Genes annotated directly: involved in, IEA (5):
RIPK2 OTU IRF5 C1orf106 BIRC8

GO term: nucleotide-binding oligomerization domain containing 2 signaling pathway
The series of molecular signals initiated by the binding of a ligand (such as a bacterial peptidoglycan) to a cytoplasmic nucleotide-binding oligomerization domain containing 2 (NOD2) protein receptor, and ending with regulation of a downstream cellular process.
Identifier: GO:0070431
Synonyms: NOD2 signaling pathway; nucleotide-binding oligomerization domain containing 2 signalling pathway
Parent terms: is a nucleotide-binding domain, leucine rich repeat containing receptor signaling pathway
